vasculogenesis
Homo sapiens, Gene Ontology annotations

The differentiation of endothelial cells from progenitor cells during blood vessel development, and the de novo formation of blood vessels and tubes.

Identifier: GO:0001570
Synonyms: vascular morphogenesis
Parent terms: is a cell differentiation; part of blood vessel morphogenesis
Child terms with annotated genes: central nervous system vasculogenesis (3); cell migration involved in vasculogenesis (4); vasculogenesis involved in coronary vascular morphogenesis (5)
Aspect: biological process
Evidence codes: IBA biological aspect of ancestor; IDA direct assay; IEA electronic annotation; IMP mutant phenotype; ISS sequence or structural similarity; TAS traceable author statement

Genes annotated directly (12):
- ADM (adrenomedullin): involved in, IDA PMID:16964401
- AGGF1 (angiogenic factor with G-patch and FHA domains 1): involved in, TAS PMID:15905966
- CCM2 (CCM2 scaffold protein): involved in, IMP PMID:14740320; IBA; IEA
- EGFL7 (EGF like domain multiple 7): involved in, ISS; IBA
- ENG (endoglin): involved in, IMP PMID:7894484; IBA; IEA
- GLMN (glomulin): involved in, IMP PMID:11845407; IBA
- ITGB8 (integrin subunit beta 8): involved in, IMP PMID:12050137
- NKX2-5 (NK2 homeobox 5): involved in, ISS PMID:8900537
- RAMP2 (receptor activity modifying protein 2): involved in, IMP PMID:16964401
- SOX17 (SRY-box transcription factor 17): involved in, ISS; IBA
- SOX18 (SRY-box transcription factor 18): involved in, ISS; IBA
- VEGFA (vascular endothelial growth factor A): involved in, TAS PMID:15015550

Genes annotated directly: involved in, IBA (6):
- CFC1 (cryptic, EGF-CFC family member 1)
- CFC1B (cryptic, EGF-CFC family member 1B)
- CRIPTO (cripto, EGF-CFC family member)
- CRIPTO3 (cripto, EGF-CFC family member 3)
- EGFL8 (EGF like domain multiple 8)
- NRP1 (neuropilin 1)

Genes annotated directly: involved in, ISS; IEA (6):
RASIP1, APLNR, TGFB1, HAS2, CUL7, TGFBR2

Genes annotated directly: involved in, IEA (6):
TIE1 PAXIP1 ACKR3 NPR2 GDF2 ITGAV

Genes annotated directly: involved in, ISS (8):
APELA CAV1 HEY2 KDR RASA1 SHH TNNI3 WT1

Further genes annotated to more specific terms (8):
PDGFRB SPRED1 MIR1-1 NOTCH1 TBX5 RTN4 TGFBR3 WNT7B
